Organism: Homo sapiens
Source: Enrichr library Rare Diseases AutoRIF Gene Lists
Set type: genes associated with a disease
Resource: https://amp.pharm.mssm.edu/geneshot/

Genes (41):
ANO3, ATP1A2, C5, CACNA1A, CAST, CCS, CHRNA4, CIZ1, COL6A1, COL6A2, COL6A3, COX20, DBH, DMD, FGF14, G6PD, GNAL, HLA-A, HP, HPD, KCNA1, MAK, MARS1, MTM1, NAV1,
PALM, PDC, PIEZO1, PIP, PNKD, POLL, PRKN, PRRT2, PTS, SCN1A, SGCE, TF, TGM6, TIMM8A, TNNI2, TOR1A

Gene set: Torticollis familial
